# Bladder_Osman06_346genes_CancerVsControl

Organism: Homo sapiens
Source: GeneSigDB
Tissue: Bladder
Study organism: Human
Platform: affy_U133Plus2
Source paper: PMID 16740760, TableS2a1

SupplementTable2a. List of bladder cancer specific genes (346)  bladder cancer versus control

Genes (292):
ABL2, ABRAXAS2, AC013461.1, AC068134.10, AC090579.1, ACBD5, ACTR6, ADSS2, AGPS, AKT1, AKT2, ALG13, AOC2, ARF1, ARFGAP2, ARID1A, ARPC4-TTLL3, ASB8, ASXL2, ATF7IP, ATG5, ATP11B, ATP8B1, AZI2, B4GALT6,
BCL2L11, BICD2, C2orf68, CAMK1D, CBFA2T2, CCAR2, CCZ1B, CD44, CD53, CDADC1, CELF2, CENATAC, CERT1, CHST2, CITED2, CPNE3, CR786580.1, CSNK1A1, CSTF2T, CTDSP2, CTSC, CYB561D1, DCUN1D1, DGKA, DNAJB14,
DNAJC7, DPF2, EDEM3, EDF1, EEIG1, EFHC1, EIF4G1, EIF5B, ELF1, ELL, ENGASE, ENO1, ENPP4, EPC1, ERAP1, ERGIC2, FAM120A, FAR1, FAU, FCMR, FCRL2, FLNA, FMNL1, FNIP1, FOLR1,
FOXN2, FRMD4B, FXR1, GARRE1, GART, GAS7, GATD3, GBE1, GCLM, GFOD3P, GGA2, GLIPR1, GLUD1, GLUD2, GLYR1, GNAS, GNB1, GPBP1, GRIPAP1, GSDMD, HERC2P9, HMGN4, HSP90AA1, HSP90B1, HSPA13,
HYPK, IER3IP1, IFNAR2, IFNGR1, IGFBP7, IKZF1, IL24, IMPACT, INO80D, INPP5A, IQGAP1, ITPKB, KBTBD6, KLHL6, KLHL9, KPNA6, LILRA2, LIN7C, LNPK, LRRFIP1, MAGT1, MALAT1, MAN2A1, MAP3K2, MARS1,
MASP2, MBNL1, MDM4, MEX3C, MLXIP, MOB1A, MOSMO, MPRIP, MPZL1, MR1, MRPS10, MTCH1, NBEAL1, NBN, NBPF20, NDUFS1, NFATC1, NISCH, NOSIP, NRIP1, NSD3, NXT2, OFD1, OGA, PCMTD1,
PDAP1, PDCD4, PDIA3, PHF1, PHF20, PITPNC1, PLSCR1, PML, PPP2R5C, PPTC7, PRNP, PRPF3, PSME4, PTP4A2, PTPN22, PUM1, RAB10, RAB27A, RAD21, RAD23B, RAD50, RASEF, RBM33, RBM4, RBMS1,
RING1, RIOK3, RNH1, RO60, RP11-16F15.1, RP11-285F7.2, RP11-512M8.5, RP11-864I4.1, RPL10A, RPL13, RPL13A, RPL14, RPL3, RPL38, RPL4, RPLP2, RPS10, RPS15, RPS17, RPS18, RPS3, RPS4X, RPS6KA5, RSF1, SAFB,
SAMD4B, SART1, SATB1, SCAMP1, SCAP, SCARB2, SCP2, SELENOH, SEPTIN2, SEPTIN6, SERINC3, SIK3, SIN3A, SLC25A40, SMARCC2, SMC3, SNORA70, SNORA7A, SNORD22, SNORD34, SNORD68, SNOU13, SNRNP200, SNX16, SP110,
SPI1, SRSF4, SRSF6, SSU72, ST3GAL1, STK4, STRN, STRN3, SUZ12, TAF15, TAGAP, TAPBP, TEFM, TENT4A, THAP6, TIPRL, TM9SF4, TMC8, TMED5, TMED7, TMEM107, TMEM268, TMEM33, TMEM63A, TMOD3,
TMPO, TMX1, TNFAIP2, TNKS, TNKS2, TNNI3K, TOX4, TPM4, TRAF7, TRIM38, TRIM56, TSPAN31, TTC33, TTF1, TUG1, U6, UBE2W, USP1, USP36, USP42, USP7, VTA1, WDR33, WDR41, WIPF2,
WIPI2, YEATS4, ZC3H7A, ZDHHC5, ZER1, ZFAND3, ZNF148, ZNF253, ZNF274, ZNF398, ZNF493, ZNF562, ZNF638, ZNF641, ZNF791, ZNF875, ZYG11B
